Relations of Homo sapiens TMEM104 in curated interaction databases, through Pathway Commons

TMEM104 interacts with CRELD1 (BioGRID) [PMID 33961781]; DDX39A (BioGRID) [PMID 32393512]; HTR3C (IntAct/BioGRID) [PMID 26186194, 28514442, 33961781]; LRRC55 (BioGRID) [PMID 33961781]; SLC22A16 (IntAct/BioGRID) [PMID 28514442]; USP36 (IntAct/BioGRID) [PMID 19615732].